Disease: thrombomodulin-related bleeding disorder
Species: Homo sapiens
Database: GenCC gene-disease validity submissions
Identifier: MONDO:0013775

Genes (1):
- THBD (thrombomodulin): moderate (autosomal dominant, ClinGen) PMID:2991298 PMID:8663147; limited (autosomal recessive, ClinGen) PMID:2991298 PMID:8663147; strong (autosomal dominant, Genomics England PanelApp); limited (unknown, Labcorp Genetics (formerly Invitae)) PMID:7846065 PMID:10627464; 1 more
